# Plasma cell, Kidney, Renal Cell Carcinoma

Organism: Mus musculus
Source: CellMarker 2.0
Tissue: Kidney
Condition: Renal Cell Carcinoma

Marker genes (3):
- Cd38 (CD38 antigen): experiment (PMID 33711273)
- Sdc1 (syndecan 1): reported as CD138; experiment (PMID 33711273)
- Tnfrsf17 (tumor necrosis factor receptor superfamily, member 17): reported as BCMA; experiment (PMID 33711273)

Cell Ontology: CL:0000786
Papers: Progressive immune dysfunction with advancing disease stage in renal cell carcinoma. Cancer cell 2021 (PMID 33711273)
